Gene list: Prostaglandin E2 Synthesis Activation via Glutamate in Familial Hemiplegic Migraine
Species: Homo sapiens
Database: Enrichr library Elsevier Pathway Collection
Set type: genes taking part in a curated pathway
Resource: http://www.transgene.ru/disease-pathways/

Genes (9):
CAMK2A, GNAQ, GRM5, MAPK1, MAPK14, PLA2G4A, PRKCG, PTGS1, PTGS2
